Organism: Homo sapiens
Source: Harmonizome dataset HMDB Metabolites of Enzymes
Set type: metabolite
Association: protein-metabolite associations by manual literature curation
Measurement: association by literature curation

Genes (34):
APOE, P4HB, APOA1, LIPE, CPT1B, LIPG, CEL, CETP, PNLIPRP1, PLB1, DGAT2, CD36, DGAT1, MOGAT3, MOGAT1, SLC27A1, CPT2, APOC3, CES1, APOA4, PNLIPRP2, MTTP, LIPF, PNLIP, APOB,
MOGAT2, CPT1A, APOA5, LIPA, PNPLA4, LPL, LIPC, MGLL, PNPLA3

Set: TG(22:0/14:0/20:2n6)
Link: http://www.hmdb.ca/metabolites/HMDB46268
